Organism: Homo sapiens
Source: Harmonizome dataset GO Molecular Function Annotations 2023
Set type: molecular function
Association: gene-molecular function associations from curated gene annotations
Measurement: association by literature curation

Genes (9):
- APTX (aprataxin)
- DCLRE1A (DNA cross-link repair 1A)
- DCLRE1B (DNA cross-link repair 1B)
- DCLRE1C (DNA cross-link repair 1C)
- EXO1 (exonuclease 1)
- EXO5 (exonuclease 5)
- MGME1 (mitochondrial genome maintenance exonuclease 1)
- PLD3 (phospholipase D family member 3)
- PLD4 (phospholipase D family member 4)

Set: 5'-3' DNA exonuclease activity
Catalysis of the sequential cleavage of mononucleotides from a free 5' terminus of a DNA molecule. (Gene Ontology, GO_0035312)
Link: http://amigo.geneontology.org/amigo/term/GO:0035312
